D-Glutamine and D-glutamate metabolism
Homo sapiens, miEAA, miRPathDB KEGG mature

microRNAs (5):
hsa-miR-4790-3p, hsa-miR-580-3p, hsa-miR-653-5p, hsa-miR-7151-5p, hsa-miR-885-5p
